# GOBP_XENOPHAGY

Organism: Homo sapiens
Source: MSigDB 2026.2.Hs, GO biological process

xenophagy

Members (12):
- RNF213 (ring finger protein 213)
- IRGM (immunity related GTPase M)
- SKP1 (S-phase kinase associated protein 1)
- CUL1 (cullin 1)
- LRSAM1 (leucine rich repeat and sterile alpha motif containing 1)
- RNF31 (ring finger protein 31)
- RBX1 (ring-box 1)
- FBXO2 (F-box protein 2)
- OPTN (optineurin)
- TBK1 (TANK binding kinase 1)
- LGALS8 (galectin 8)
- CALCOCO2 (calcium binding and coiled-coil domain 2)

Exact source: GO:0098792
